Sphenoid Wing Meningioma
Homo sapiens, DisGeNET, all sources

UMLS: C1565951
Class: Neoplastic Process

Score 0.3 or more (12):
PGR AKT1 ALAD CST3 CSTB CTSL HES1 NF2 PTEN SMO MLLT10 BAP1

Score below 0.1, mostly text-mined (2):
- ABCB1 (ATP binding cassette subfamily B member 1)
- TBC1D9 (TBC1 domain family member 9)
